Organism: Xenopus tropicalis
Source: Gene Ontology annotations
Aspect: biological process
Evidence codes: IBA biological aspect of ancestor

Genes annotated directly (1):
- tapbpl (TAP binding protein like): involved in, IBA

GO term: peptide antigen assembly with MHC class I protein complex
The binding of a peptide to the antigen binding groove of an MHC class I protein complex. Class I here refers to classical class I molecules.
Identifier: GO:0002502
Parent terms: is a peptide antigen assembly with MHC protein complex; part of MHC class I protein complex assembly; part of antigen processing and presentation of peptide antigen via MHC class I
